Organism: Saccharomyces cerevisiae S288C
Source: Alliance of Genome Resources disease annotations
Evidence codes: IEA electronic annotation

Associated genes (2):
- MUP1 (Mup1p): implicated via orthology, IEA based on SLC7A7 (Hsa), Slc7a7 (Mmu)
- MUP3 (Mup3p): implicated via orthology, IEA based on Slc7a7 (Mmu)

Disease: lysinuric protein intolerance
An amino acid metabolic disorder characterized by the body's inability to effectively break down lysine, arginine and ornithine and by renal hyperdiaminoaciduria, especially lysinuria, and by impaired formation of urea with hyperammonemia after protein ingestion. It has material basis in homozygous or compound heterozygous mutation in the amino acid transporter gene SLC7A7 on chromosome 14q11.
Identifier: DOID:0060439
Synonyms: dibasic amino aciduria II; Hyperdibasic Aminoaciduria; LPI; LPI - Lysinuric Protein Intolerance; SLC7A7-related condition
Parent terms: is a amino acid metabolic disorder
